microRNA set: phosphatidylglycerol metabolic process (GO:0046471)
Species: Homo sapiens
Database: miEAA, GO Annotations indirect mature

microRNAs (5):
hsa-miR-20a-5p, hsa-miR-335-5p, hsa-miR-409-5p, hsa-miR-92a-3p, hsa-miR-92b-3p
